regulation of vesicle-mediated transport
Candida dubliniensis CD36, Gene Ontology annotations

Any process that modulates the rate, frequency, or extent of vesicle-mediated transport, the directed movement of substances, either within a vesicle or in the vesicle membrane, into, out of or within a cell.

Identifier: GO:0060627
Parent terms: is a regulation of cellular process; is a regulation of transport
Regulates: regulates vesicle-mediated transport
Child terms with annotated genes: regulation of exocytosis (3); regulation of Golgi to plasma membrane protein transport (1); regulation of endocytic recycling (1)
Aspect: biological process
Evidence codes: IEA electronic annotation

Genes annotated directly (1):
- CDC42 (Rho family GTPase): acts upstream of or within, IEA

Further genes annotated to more specific terms (3):
- CBK1 (serine/threonine protein kinase)
- RSP5 (NEDD4 family E3 ubiquitin-protein ligase)
- YPT31 (Rab family GTPase)
